Set: KEGG_MEDICUS_REFERENCE_GLUTAMATE_GRM_GNAI_O_SIGNALING_PATHWAY
Species: Homo sapiens
Database: MSigDB 2026.2.Hs, KEGG MEDICUS pathways
Description: Pathway Definition from KEGG: Glutamate -> GRM -> (GNAI,GNAO) -| ADCY. Glutamate-GRM-GNAI/O signaling pathway. Pathway ID: N01879. Pathway type: Reference. Pathway class: nt06544 Neuroactive ligand signaling.
Exact source: N01879

Members (19):
GNAI3, ADCY3, GRM4, ADCY9, GNAI1, GRM6, ADCY8, ADCY1, GRM2, ADCY4, ADCY2, GRM3, ADCY6, GRM7, ADCY5, GNAI2, GRM8, ADCY7, GNAO1
